Curated Gene Ontology annotations of one organism
Evidence codes: ISS sequence or structural similarity

cytoplasm (cellular component, GO:0005737)
- CRYAA (Alpha-crystallin A chain): located in, ISS

extracellular region (cellular component, GO:0005576)
- APOA2 (Apolipoprotein A-II): located in, ISS
- PPY (Pancreatic polypeptide): located in, ISS

mitochondrial inner membrane (cellular component, GO:0005743)
- MT-ND2 (NADH-ubiquinone oxidoreductase chain 2): located in, ISS
- MT-ND6 (NADH-ubiquinone oxidoreductase chain 6): located in, ISS
- MT-ND1 (NADH-ubiquinone oxidoreductase chain 1): located in, ISS
- MT-CO2 (Cytochrome c oxidase subunit 2): located in, ISS
- MT-ND4 (NADH-ubiquinone oxidoreductase chain 4): located in, ISS
- MT-ND4L (NADH-ubiquinone oxidoreductase chain 4L): located in, ISS
- MT-ND5 (NADH-ubiquinone oxidoreductase chain 5): located in, ISS
- MT-CO3 (Cytochrome c oxidase subunit 3): located in, ISS
- MT-CO1 (Cytochrome c oxidase subunit 1): located in, ISS
- MT-ND3 (NADH-ubiquinone oxidoreductase chain 3): located in, ISS
- MT-CYB (Cytochrome b): located in, ISS

nucleus (cellular component, GO:0005634)
- CRYAA: located in, ISS

plasma membrane (cellular component, GO:0005886)
- HFE (Hereditary hemochromatosis protein homolog): located in, ISS

proton-transporting ATP synthase complex (cellular component, GO:0045259)
- MT-ATP6 (ATP synthase F(0) complex subunit a): part of, ISS
- MT-ATP8 (ATP synthase F(0) complex subunit 8): part of, ISS

respiratory chain complex I (cellular component, GO:0045271)
- MT-ND4L: part of, ISS

respiratory chain complex IV (cellular component, GO:0045277)
- MT-CO2: part of, ISS
- MT-CO3: part of, ISS
- MT-CO1: part of, ISS

NADH dehydrogenase (ubiquinone) activity (molecular function, GO:0008137)
- MT-ND2: enables, ISS
- MT-ND6: enables, ISS
- MT-ND1: enables, ISS
- MT-ND4: enables, ISS
- MT-ND4L: enables, ISS
- MT-ND5: enables, ISS
- MT-ND3: enables, ISS

cytochrome-c oxidase activity (molecular function, GO:0004129)
- MT-CO2: enables, ISS; contributes to, ISS
- MT-CO3: enables, ISS
- MT-CO1: enables, ISS; contributes to, ISS

proton channel activity (molecular function, GO:0015252)
- MT-ATP6: enables, ISS

mitochondrial electron transport, NADH to ubiquinone (biological process, GO:0006120)
- MT-ND2: involved in, ISS
- MT-ND6: involved in, ISS
- MT-ND1: involved in, ISS
- MT-ND4: involved in, ISS
- MT-ND5: involved in, ISS
- MT-ND3: involved in, ISS

mitochondrial respiratory chain complex I assembly (biological process, GO:0032981)
- MT-ND2: involved in, ISS
- MT-ND6: involved in, ISS
- MT-ND1: involved in, ISS
- MT-ND4: involved in, ISS
- MT-ND5: involved in, ISS

positive regulation of phagocytosis (biological process, GO:0050766)
- APOA2: involved in, ISS

protein stabilization (biological process, GO:0050821)
- APOA2: involved in, ISS

proton motive force-driven ATP synthesis (biological process, GO:0015986)
- MT-ATP6: involved in, ISS

proton transmembrane transport (biological process, GO:1902600)
- MT-ATP6: involved in, ISS

respiratory chain complex IV assembly (biological process, GO:0008535)
- MT-CO3: involved in, ISS

Organism: Ceratotherium simum
